NOMO3 (Homo sapiens): relations recorded in curated interaction databases

NOMO3 interacts with ARAF (BioGRID) [PMID 36736316]; ATF7IP (HPRD) [PMID 15231748]; BAG6 (HPRD) [PMID 16169070]; BRAF (BioGRID) [PMID 36736316]; BRICD5 (BioGRID) [PMID 33961781]; CAPRIN1 (BioGRID) [PMID 35271311]; CBLN4 (BioGRID) [PMID 33961781]; CCDC47 (BioGRID) [PMID 35271311]; CFTR (IntAct) [PMID 36012204]; CLEC16A (BioGRID) [PMID 36538041]; CMKLR1 (BioGRID) [PMID 33961781]; CTSB (BioGRID) [PMID 34709727]; CTSS (BioGRID) [PMID 34709727]; DRG1 (BioGRID) [PMID 35271311]; EPHA10 (IntAct/BioGRID) [PMID 35384245]; EWSR1 (BioGRID) [PMID 24999758]; EXOSC10 (HPRD) [PMID 15231747]; FBXO2 (BioGRID) [PMID 33961781]; FBXO6 (BioGRID) [PMID 22268729, 33961781]; FGD5 (BioGRID) [PMID 33762435]; FPR2 (IntAct/BioGRID) [PMID 28514442, 33961781]; G3BP2 (BioGRID) [PMID 35271311]; GET4 (BioGRID) [PMID 33961781]; GGH (BioGRID) [PMID 33961781]; HMGB2 (BioGRID) [PMID 35271311].
NOMO3 interacts with KIAA1549 (BioGRID) [PMID 36736316]; LIG4 (BioGRID) [PMID 22990118]; LMBR1L (BioGRID) [PMID 31073040]; MAP3K7 (BioGRID) [PMID 33961781]; METAP2 (BioGRID) [PMID 35271311]; NCLN (BioGRID/HPRD) [PMID 15257293, 35271311]; NOMO1 (BioGRID) [PMID 33961781, 35271311]; NR3C1 (BioGRID) [PMID 31182584]; PLD3 (BioGRID) [PMID 35007762]; PLD4 (BioGRID) [PMID 35007762]; PSPC1 (BioGRID) [PMID 35271311]; RACK1 (BioGRID) [PMID 35271311]; RAF1 (BioGRID) [PMID 36736316]; RBM42 (BioGRID) [PMID 35271311]; RBM8A (BioGRID) [PMID 35271311]; RPL4 (BioGRID) [PMID 35271311]; RPL5 (BioGRID) [PMID 35271311]; RPS16 (BioGRID) [PMID 35271311]; RYK (BioGRID) [PMID 21875946]; S100A9 (IntAct) [PMID 28152021]; SDF2L1 (BioGRID) [PMID 33961781]; SFTPC (BioGRID) [PMID 33961781]; SHBG (HPRD) [PMID 15862967]; SRP19 (BioGRID) [PMID 35271311]; SRP72 (BioGRID) [PMID 35271311].
NOMO3 interacts with SRP9 (BioGRID) [PMID 35271311]; ST14 (BioGRID) [PMID 33961781]; TAB2 (BioGRID) [PMID 33961781]; TAB3 (BioGRID) [PMID 33961781]; TFAP2A (IntAct) [PMID 24835590]; TMCO1 (BioGRID) [PMID 32820719]; TMEM147 (BioGRID) [PMID 35271311]; TMEM25 (BioGRID) [PMID 26186194]; TMPRSS13 (BioGRID) [PMID 33961781]; TMPRSS2 (BioGRID) [PMID 34709727]; TOM1L1 (HPRD) [PMID 16169070]; TPCN2 (IntAct/BioGRID) [PMID 28514442]; TPT1 (BioGRID) [PMID 35271311]; TRIM65 (BioGRID) [PMID 33961781]; TRIM67 (BioGRID) [PMID 36215168]; UBQLN4 (IntAct/BioGRID/HPRD) [PMID 16713569]; ZDHHC5 (IntAct) [PMID 31402609].
NOMO3 is in a complex with NCLN (IntAct) [PMID 14681455, 32820719, 36261522]; TMEM147 (IntAct) [PMID 14681455, 32820719, 36261522].